Organism: Canis lupus familiaris
Source: Gene Ontology annotations
Aspect: molecular function
Evidence codes: IEA electronic annotation

Genes annotated directly (1):
- RGN (regucalcin): enables, IEA

GO term: gluconolactonase activity
Catalysis of the reaction: D-glucono-1,5-lactone + H2O = D-gluconate.
Identifier: GO:0004341
Parent terms: is a carboxylic ester hydrolase activity
